Organism: Homo sapiens
Source: miEAA, miRWalk GO mature

microRNAs (26):
- hsa-miR-107
- hsa-miR-503-5p
- hsa-miR-124-3p
- hsa-miR-130a-3p
- hsa-miR-30b-5p
- hsa-miR-214-3p
- hsa-miR-122-5p
- hsa-miR-145-5p
- hsa-miR-331-3p
- hsa-miR-21-5p
- hsa-miR-135b-5p
- hsa-miR-20a-3p
- hsa-miR-137-3p
- hsa-miR-744-5p
- hsa-miR-10b-5p
- hsa-miR-128-3p
- hsa-miR-143-3p
- hsa-let-7b-5p
- hsa-miR-92a-3p
- hsa-miR-130b-5p
- hsa-miR-103a-3p
- hsa-miR-7-5p
- hsa-miR-335-5p
- hsa-miR-375-3p
- hsa-miR-296-3p
- hsa-miR-25-3p

microRNA set: GO0051247 positive regulation of protein metabolic process
